JUND (JunD proto-oncogene, AP-1 transcription factor subunit) (part 3 of 9)
Homo sapiens, UniBind robust binding sites

Method: ChIP-seq peaks with a well-placed motif match, within 1000 bases of a transcription start site; from most of the collection's experiments

Genes with a site, most supported first, continued:
MOCS3, ENSG00000287886, APCDD1L, APCDD1L-DT, ENSG00000225806, MIR124-3, LOC105372725, HELZ2, C20orf204, RWDD2B, MIS18A, URB1, ENSG00000256073, HLCS, AP001437.1, AP001437.2, ETS2, SH3BGR, HSF2BP, RRP1B, PTTG1IP, DIP2A, ENSG00000289421, CECR2, ESS2,
ENSG00000260924, ENSG00000289481, ENSG00000253823, ZNF280B, RSPH14, KIAA1671, KIAA1671-AS1, ASCC2, RNU6-564P, AC004832.4, CDC42EP1, DMC1, RPS19BP1, DESI1, XRCC6, C22orf46P, MCAT, SULT4A1, PRR5, MOV10L1, AC026202.2, RAD18, TADA3, ARPC4, ARPC4-TTLL3,
MKRN2OS, RAF1, ENSG00000290072, ENSG00000223398, CCDC174, NR2C2, RBSN, ENSG00000289750, BTD, THRB, NEK10, ENSG00000287774, OSBPL10-AS1, GLB1, TMPPE, MLH1, EPM2AIP1, GORASP1, TTC21A, ULK4, SNRK, ABHD5, ZNF501, CCR3, ALS2CL,
PTPN23, PTPN23-DT, PRKAR2A, PRKAR2A-AS1, GPX1, LINC03143, RBM15B, ENSG00000280422, ABHD14B, WDR82, PHF7, BAP1, NISCH, RFT1, SELENOK, ENSG00000289063, KBTBD8, AC020655.1, ENSG00000270562, AC109129.1, PROS1, TMEM30CP, AC129803.1, NXPE3, RDUR,
ALCAM, CIP2A, DZIP3, ATG3, SLC35A5, GTPBP8, AC074044.1, AC093010.2, AC092468.1, EAF2, IQCB1, MCM2, HMCES, AC137695.3, ATP2C1, ANAPC13, CEP63, STAG1, STAG1-DT, ENSG00000286396, CEP70, TFDP2, TRPC1, AC072028.1, PLSCR1,
HPS3, AC108751.4, LOC105374171, AC092944.1, MFSD1, AC080013.5, SCHIP1, NMD3, ZBBX, AC026316.2, NCEH1, AC108667.2, NDUFB5, MRPL47, ENSG00000288698, LOC124906348, AC084211.1, AC083801.2, SNHG33, NMRAL2P, ENSG00000283390, ENSG00000289331, ENSG00000290021, AC092941.2, AC117469.1,
LRRC15, ATP13A3, NAA50P2, AC139887.1, AL121750.1, LYAR, ZBTB49, KIAA0232, SH3TC1, PPARGC1A, SRD5A3, ENSG00000288695, SRD5A3-AS1, TMEM165, REST, ADAMTS3, ANKRD17-DT, CXCL9, MRPL1, LOC101928893, ENSG00000239793, PAQR3, ENSG00000249307, ANTXR2, FGF5,
C4orf36, MIR3684, ENSG00000248740, INTS12, MCUB, ENSG00000251312, LINC02945, AP1AR, ENSG00000260526, SNHG8, SNORA24, SEC24D, SYNPO2, BBS7, BBS7-DT, ENSG00000289869, NDUFC1, NAA15, ENSG00000145391, USP38, USP38-DT, SMARCA5, RN7SKP235, RPS3A, AC107074.1,
RN7SL446P, ENSG00000288637, ENSG00000250771, ENSG00000289249, HMGB2, AC116616.1, MIR4276, WWC2-AS1, ZFP42, MARCHF6-DT, DAP-DT, DAP, OTULIN, OTULIN-DT, SUB1, TARS1, ENSG00000249572, SLC1A3, NUP155, ENSG00000250629, DAB2, ENSG00000289699, RIMOC1, HMGCS1, PELO-AS1,
MTREX, DHX29, AC008937.1, GPBP1, ENSG00000289152, ENSG00000250961, PIK3R1, AC093523.1, SLC30A5, MAP1B, ENSG00000285804, ANKDD1B, IQGAP2, ARSB, ZFYVE16, ENSG00000289317, AC026726.1, ADGRV1, FABP5P5, MIR583, ERAP1, ATG12, AP3S1, C5orf15, ENSG00000250564,
AC005355.1, CAMLG, SLC23A1, PROB1, PSD2-AS1, SRA1, ENSG00000283155, CD14, ENSG00000289478, FGF1, MIR5197, TCERG1, FBXO38, ENSG00000247199, RBM22, IRGM, GM2A, ATOX1, LINC01470, CNOT8, FAXDC2, ADAM19, AC091979.2, PANK3, ENSG00000289702,
ENSG00000289170, ENSG00000290019, CREBRF, CPEB4, RN7SL684P, FGFR4, MAML1, SQSTM1, ZFP62, TRIM41, MIR4638, SNORD96A, DUSP22, ENSG00000287265, SERPINB1, NQO2, NQO2-AS1, TUBB2B, ENSG00000288840, LYRM4-AS1, LOC105374901, PAK1IP1, C6orf52, ATXN1, ENSG00000229931,
FAM8A1, ENSG00000286885, RNU6-263P, AL022726.1, E2F3, AL133268.3, SLC17A2, ENSG00000216331, ENSG00000290055, ZKSCAN3, APOM, FKBPL, PHF1, SMIM29, SMIM29-AS1, ILRUN, SNRPC, TEAD3, MAPK14, MTCH1, ENSG00000237947, MRPL2, KLC4, VEGFA, SLC35B2,
SUPT3H, RPL36P10, TNFRSF21, ENSG00000226803, BAG2, SENP6, MYO6, TTK, ENSG00000287294, SNX14, MAP3K7, UFL1, ENSG00000233797, CCNC, LINC02532, CD164, AL359711.2, ENSG00000217041, RNU6-1115P, TRAF3IP2, ENSG00000237234, LINC02518, SMPDL3A, TRMT11, CENPW,
ENSG00000280155, ENSG00000290029, MAP7, HIVEP2, ENSG00000232618, FBXO30, EPM2A-DT, PCMT1, ENSG00000285991, ENSG00000218996, ZBTB2, SNX9, MAP3K4, MAP3K4-AS1, AL137005.1, SFT2D1, LOC100289495, RPS6KA2-IT1, ENSG00000226445, DNAAF5, RNF216, ZDHHC4, UMAD1, ENSG00000283549, ICA1,
ENSG00000229970, ENSG00000244239, POLR1F, RAPGEF5, SNORD93, HIBADH, GARS1, AQP1, AC008080.3, SFRP4, EPDR1, STARD3NL, TRGV11, MPLKIP, SUGCT, ENSG00000289403, C7orf25, STK17A, MRPS24, DDX56, H2AZ2-DT, LOC730338, ENSG00000280890, MRPS17, TMEM248,
BUD23, DNAJC30, SNORA14A, PTPN12, EIF4EP4, ENSG00000105793, ENSG00000280440, TMBIM7P, CDK6, TAC1, AZGP1, ACHE, ENSG00000252824, BCAP29, AC004839.2, LSMEM1, ENSG00000275359, ENSG00000277583, AASS, ENSG00000234418, ENSG00000242162, CYREN, MIR6509, RNU6-1272P, TRBV12-2,
CUL1, AC005229.4, NOS3, CDK5, KMT2C, ACTR3B, ENSG00000289146, PAXIP1, PAXIP1-DT, LMBR1, DNAJB6, AC079200.1, TDH-AS1, FAM167A, LONRF1, ENSG00000289145, UBXN8, TTI2, SNORD13, AC124067.2, ENSG00000289853, IKBKB-DT, IKBKB, SMIM19, ENSG00000290028,
RB1CC1, RGS20, NSMAF, XRCC6P4, VCPIP1, C8orf44-SGK3, EYA1, RDH10, AC111149.2, LINC01111, SNX16, LINC02235, OTUD6B, OTUD6B-AS1, PLEKHF2, STK3, AZIN1, EIF3E, LOC101927413, DERL1, ATAD2, FAM91A1, EFR3A, SLURP2, VPS28,
SLC33A2, AL137071.1, RCL1, RIGI, NDUFB6, UBAP2, ENSG00000288949, SPATA31G1, RFK, PCA3, ISCA1, TUT7, LINC02872, LINC02843, NFIL3, ASPN, FAM120AOS, PCAT7, MIR6081, ZNF367, AL133477.2, ZNF782, ANP32B, RPL31P43, PALM2AKAP2,
HSDL2, RNF183, AL356309.2, MIR3960, CIZ1, GOLGA2, SWI5, AL158151.4, AL391056.2, TOR1B, ENSG00000288956, HMCN2, AK8, SPACA9, RNU6ATAC, PAEP, PMPCA, ENTR1, SNORA17B, NSMF, DPH7, ENSG00000169084, ZBED1, TMSB4X, SMS,
ACOT9, SAT1-DT, TSPAN7, ENSG00000238123, AL592164.1, MED14, ENSG00000234636, ENSG00000225238, ZNF41, ENSG00000196741, HDAC6, YIPF6, ENSG00000289038, CXorf65, DIAPH2-AS1, ZMAT1, ACSL4, MCTS1, ENSG00000284994, ENSG00000231513, ARHGEF6, EOLA2, EOLA2-DT, IDH3G, SSR4,
RPL10, AC245140.2, LINC01409, ENSG00000291215, ACAP3, PUSL1, DVL1, MXRA8, ATAD3A, MORN1, RER1, ENSG00000289610, ARHGEF16, CEP104, DFFB, RNF207, ENSG00000226944, ENSG00000228750, VAMP3, ENSG00000270330, SLC25A33, RNU5E-1, AL021155.5, RNU5E-4P, TNFRSF8,
KAZN, SZRD1, NBPF1, ALDH4A1, MICOS10-DT, ENSG00000270136, ENSG00000284710, ZNF436, ZNF436-AS1, ID3, LOC107984928, PDIK1L, ZNF683, PIGV, ENSG00000233975, EYA3, SNHG12, SNORA16A, YTHDF2, TMEM200B, PTPRU, AC092265.1, LOC400748, ENSG00000237329, AL354919.1,
AL136115.1, KHDRBS1, HDAC1, SMIM12, CLSPN, MANEAL, YRDC, C1orf122, RNA5SP44, PPT1, ENSG00000290111, ZFP69B-DT, LOC100128362, AL391730.2, YBX1, ENSG00000285728, OOSP1P1, KIF2C, EIF2B3, UROD, HECTD3, TOE1, NASP, ENSG00000289407, TMEM69,
PIK3R3, TSPAN1, TMEM59, LINC02784, PARS2, ENSG00000233203, HSD52, TM2D1, FOXD3, FOXD3-AS1, ROR1-AS1, AL353771.1, ENSG00000224493, FUBP1, DNAI3, DDAH1, BTBD8, AL049796.1, SLC71A1, ENSG00000288826, S1PR1, RNPC3, RNPC3-DT, NTNG1, SORT1,
AMPD2, EPS8L3, KCNC4, KCNC4-DT, LAMTOR5-AS1, CYMP-AS1, CEPT1, DRAM2, INKA2, INKA2-AS1, WNT2B, RSBN1, AL137856.1, ENSG00000225650, LOC124904669, ATP1A1, SEC22B, RNVU1-2A, NUDT17, PIAS3, ANP32E, POGZ, CELF3, AL589765.7, C2CD4D,
SPRR3, INTS3, CRTC2, AL358472.4, ZBTB7B, TRIM46, GBA1, SCAMP3, KHDC4, PMF1, PMF1-BGLAP, GLMP, PRCC, SLAMF7, ENSG00000232879, PFDN2, NIT1, NDUFS2, APOA2, MPZ, AL592295.5, RN7SL466P, AL356441.1, ENSG00000234142, ENSG00000272205,
POU2F1, ENSG00000227722, ATP1B1, ANGPTL1, TOR1AIP2, CEP350, AL353708.1, RNASEL, DHX9, ENSG00000287808, NCF2, GS1-204I12.4, TPR, ODR4, DDX59, DDX59-AS1, AL691482.3, RABIF, ENSG00000288925, ZC3H11A, ZBED6, DSTYK, C1orf116, LPGAT1, LPGAT1-AS1,
ENSG00000282718, ANGEL2, PTPN14, LINC00210, LYPLAL1-DT, AC096642.1, ENSG00000231529, LINC02257, AL513314.1, HHIPL2, LOC101927143, WDR26, DNAH14, SDE2, ENSG00000289341, ZNF678, TRIM11, ARV1, NTPCR, MAP3K21, RPL23AP23, ARID4B, GGPS1, MTR, KMO,
SMYD3-AS1, ZNF692, AL357833.1, ENSG00000201581, ORMDL1P1, CELF2, DHTKD1, AL513128.3, ENSG00000277563, RNU6-1067P, LOC124902403, AL359546.1, ENSG00000237797, EPC1, ITGB1, ENSG00000223910, AL137026.3, ZNF22-AS1, ZNF22, MARCHF8, MAPK8, ARHGAP22, HMGB1P50, SGMS1, ENSG00000226200,
MBL2, IPMK, UBE2D1, AL592430.1, ANK3, PBLD, HKDC1, LOC124902444, RNU6-833P, ANXA7, PPP3CB, PPP3CB-AS1, BMS1P4-AGAP5, GLUD1P3, BMS1P4, ENSG00000290737, SEC24C, LOC124902453, AP3M1, AC018511.5, VDAC2, ZMIZ1, AL133481.1, WAPL, WAPL-DT,
PANK1, HECTD2, FGFBP3, FGFBP3-AS1, MARCHF5, EXOC6, NPM3, TRIM8, PCGF6, LOC102724351, GSTO2, XPNPEP1, ADD3, ZDHHC6, VTI1A, ENSG00000234017, MIR4295, HABP2, ENSG00000273904, PDZD8, TIAL1, IKZF5, ACADSB, OAT, UROS,
INSYN2A, GLRX3, ENSG00000289039, ENSG00000289633, RIC8A, MIR6743, SIRT3, PSMD13, LRRC56, PNPLA2, PRADX, STIM1-AS1, OR6A2, TMEM9B, ENSG00000254860, LYVE1, EIF4G2, LOC101928053, ZBED5, ZBED5-AS1, COPB1, PSMA1, SAA4, NAV2, PRMT3,
ENSG00000254456, DNAJC24, AC113192.3, ENSG00000255427, EHF, SLC1A2-AS1, SLC1A2, FJX1, PHF21A, DGKZ, AC021573.1, DDB2, NR1H3, SLC39A13-AS1, SERPING1, ENSG00000254853, ZFP91, OR5A2, MS4A6E, ENSG00000257052, MIR1908, STX5, STX5-DT, TEX54, SNHG1,
SNORD25, SNORD27, SNORD26, MARK2, NAA40, AP003774.1, BATF2, CDC42EP2, ENSG00000278050, ENSG00000278144, TALAM1, ENSG00000279093, SIPA1, KLC2, LOC124902694, DPP3, ENSG00000255517, BBS1, RBM14, RBM14-RBM4, AP003419.2, AIP, MIR3165, ENSG00000255672, ENSG00000285693,
AP002770.1, GDPD4, ALG8, KCTD21-AS1, ANKRD42-DT, ENSG00000254699, LOC101929174, PANX1, MMP1, SLC35F2, AP003027.1, BUD13-DT, AP004609.3, HMBS, RPS4XP12, AP001977.1, MIRLET7A2, RNU6-592P, AP002762.3, CCDC15, CCDC15-DT, NTM-AS3, KDM5A, CCDC77, LOC105369595,
TULP3, AC005912.2, CCND2, ENSG00000285901, AC005906.2, C12orf57, RNU7-1, U47924.2, RBP5, PEX5, AC018653.1, STYK1, ETV6, PLEKHA5, IAPP, SPX, TM7SF3, AC009509.2, FAR2-AS1, ENSG00000276058, RESF1, ENSG00000255760, CPNE8, GXYLT1, ZCRB1,
ENSG00000273015, AC121338.1, ENSG00000269514, KMT2D, COX14, AC074032.1, TMT1A, ENSG00000289695, ENSG00000257808, PRR13, ENSG00000257379, SCAT2, NFE2, RDH5, AC034102.3, RPL41, RNF41, RBMS2, COXFA4L2, GLI1, MBD6, CDK4, AC025165.4, CTDSP2, GIHCG,
ATP23, PPM1H, LOC100419700, RASSF3, GNS, ENSG00000256678, ENSG00000289595, AC020656.1, FRS2, ENSG00000257497, OSBPL8, ENSG00000257526, ENSG00000257345, ENSG00000257512, UBE2N, CEP83, CEP83-DT, METAP2, AC010205.1, CHPT1, DRAM1, NT5DC3, ENSG00000257327, TTC41P, AC089985.1,
RNU7-94P, RPL30P12, ENSG00000257221, C12orf76, ANAPC7, ENSG00000279925, ALDH2, MAP1LC3B2, POP5, C12orf43, ENSG00000279001, LOC124900320, ENSG00000223538, KDM2B, ENSG00000256742, AC084018.1, CLIP1, ENSG00000289831, ZCCHC8, AC127002.2, KNTC1, ENSG00000279500, RAN, PUS1, ENSG00000255992,
EP400P1, ENSG00000280311, AL138966.2, RFXAP, ALG5, EXOSC8, DNAJC15, GTF2F2, COG3, LINC00563, AL161421.1, RNY4P9, ENSG00000275559, UTP14C, MRPS31P5, MIR759, AL353660.1, ENSG00000223880, GPR183, TM9SF2, ENSG00000280734, ENSG00000287330, AL138701.2, ENSG00000236053, ANKRD10,
OR4U1P, ENSG00000259060, CHD8, DAD1, REM2, ACIN1, C14orf119, RNF31, PSME2, ENSG00000259529, CHMP4A, ENSG00000254692, CIDEB, LTB4R2, G2E3, HECTD1, HEATR5A, HEATR5A-DT, EGLN3, SLC25A21, LOC112268136, KLHL28, TOGARAM1, RPL36AL, MGAT2,
TRIM9, AL365295.2, AL365295.1, LINC02331, MAPK1IP1L, TMEM260, ARID4A, PSMA3-AS1, TOMM20L, ENSG00000258658, SIX4, SGPP1, ZFYVE26, ENSG00000258689, ZFYVE1, AC005280.1, ACOT1, ACOT2, ALDH6A1, LIN52, FCF1, AREL1, NEK9, AL049780.2, LINC02288,
AC009396.2, GTF2A1, GTF2A1-AS1, AL049775.3, GALC, AL135818.2, PPP4R3A, SERPINA13P, SNHG10, BDKRB1, RPL3P4, ENSG00000234648, WDR25, SNORD114-5, LOC124903418, SNORD114-29, AL132801.1, MIR4710, ADSS1, VESTAR, OTUD7A, SCG5, AC123768.5, LPCAT4, NUTF2P6,
ENSG00000175779, EIF2AK4, INAFM2, KNSTRN, BAHD1, RMDN3, C15orf62, VPS18, NDUFAF1, TYRO3, JMJD7-PLA2G4B, JMJD7, AC020659.2, RNU6-188P, CDAN1, MAPDA, LCMT2, SPG11, GATM, AC025580.3, EID1, TMOD3, RPS13P8, ENSG00000259709, GNB5,
ENSG00000259577, MYO5A, NEDD4, ZNF280D, SLTM, BNIP2, TPM1, RAB8B, SNX1, PDCD7, CLPX, AC011939.2, CORO2B, MYO9A, SENP8, CELF6, ENSG00000273025, AC103874.1, CD276, CLK3, AC100835.1, PRMT2IP, AC105137.2, PTPN9, CTSH,
ZFAND6, MIR549A, AP3B2, ZNF592, ENSG00000291212, LINC01586, AP3S2, SEMA4B, UNC45A, FAM174B, TTC23, ENSG00000279588, MPG, FAM234A, NME4, RAB40C, UBE2I, AC120498.9, UQCC4, NUBP2, SPSB3, NHERF2, AMDHD2, CEMP1, HCFC1R1,
THOC6, AC108134.3, AC108134.2, CREBBP, PAM16, NMRAL1, ABAT, USP7, ENSG00000261617, EMP2, ERCC4, AC009152.6, ARL6IP1, ENSG00000260342, TMC7, CCP110, SCNN1G, NDUFAB1, ZKSCAN2, ZKSCAN2-DT, SULT1A2, ATXN2L, AC145285.3, RABEP2, ENSG00000284685,
ENSG00000198106, ENSG00000289029, ENSG00000288983, MIR762HG, AC135050.4, ITGAX, TGFB1I1, DNAJA2, DNAJA2-DT, ENSG00000260450, TENT4B, CYLD, CYLD-AS1, MIR3181, LINC02168, LINC02128, ENSG00000261047, AC106742.1, OGFOD1, NUDT21, CX3CL1, POLR2C, ADGRG3, GINS3, AC009118.2,
NDRG4, CNOT1, GOT2, TK2, FBXL9P, TMEM208, FHOD1, AC020978.4, NIP7, COG8, NFAT5, MIR1538, NQO1, NQO1-DT, AARS1, ENSG00000260537, ENSG00000221514, IL34, VAC14, DHODH, DHX38, TXNL4B, PMFBP1, GLG1, MLKL,
MON1B, ENSG00000278862, ATMIN, ENSG00000260213, ENSG00000261471, COX4I1, EMC8, ENSG00000289423, AC136285.3, C16orf95, C16orf95-DT, FBXO31, KLHDC4, ZC3H18, ENSG00000289151, RPL13, ENSG00000200084, DBNDD1, RPH3AL, ENSG00000262294, VPS53, TIMM22, BHLHA9, MYO1C, PAFAH1B1,
ASPA, PELP1, PELP1-DT, DERL2, MIS12, NLRP1, LOC105371508, SLC16A13, GPS2, ENSG00000224647, NLGN2, ZBTB4, ENSG00000181222, TP53, NAA38, CYB5D1, AURKB, SCO1, ADPRM, ZNF18, ENSG00000289910, MIR548H3, NCOR1, ENSG00000290698, AC104024.3,
MPRIP, RASD1, ENSG00000280198, SMCR8, TOP3A, ENSG00000262681, SPECC1, AC068418.1, LYRM9, ENSG00000266202, SLC46A1, ALDOC, TLCD1, DHRS13, LOC101927018, PIPOX, RNU6-1034P, ATAD5, RPS17P3, RAB11FIP4, MIR193A, AC003101.2, ENSG00000277511, AC005899.8, SPACA3,
CCT6B, ZNF830, ENSG00000267321, ACACA, ENSG00000289110, PIP4K2B, ENSG00000278918, IGFBP4, AC004231.3, MLX, TUBG1, RETREG3, AC100793.2, VPS25, G6PC1, AARSD1, ENSG00000288909, MPP2, TMEM101, MIR6782, SLC25A39, LOC124904009, ENSG00000267278, PNPO, ENSG00000234494,
AC006487.2, AC015795.1, AC005921.2, NME2, MBTD1, DYNLL2, DYNLL2-DT, SUPT4H1, RNVU1-34, PRR11, SKA2, VMP1, PTRH2, TUBD1, LOC105371856, TEX2, PRKAR1A, ABCA8, ABCA5, KCNJ16, LINC02003, JPT1, NUP85, GALK1, AC005837.4,
MIR636, TK1, AFMID, ENSG00000262772, AC116025.2, RNF213, MIR1250, AC139530.1, ENSG00000262660, MRPL12, PPP1R27, MAFG-AS1, TEX19, FN3K, CLUL1, LOC124900409, AP000864.1, PPP4R1, ENSG00000263627, AP005271.1, ANKRD62, LOC100533852, ESCO1, AC106037.3, ENSG00000265758,
CABLES1, RPL23AP77, TAF4B, TTR, PGDP1, ZNF271P, AC011815.1, AC007998.4, SETBP1, ENSG00000280212, SNORD58A, ENSG00000266997, MRO, POLI, ENSG00000277324, AC022031.1, FECH, PMAIP1, PHLPP1, SOCS6, ZNF516, TXNL4A, FGF22, ATP5F1D, CIRBP-AS1,
REEP6, PCSK4, AC012615.1, ABHD17A, TIMM13, GADD45B, ENSG00000266959, ENSG00000279590, DAPK3, PIAS4, ZBTB7A, RPL36, HSD11B1L, MICOS13, VMAC, ENSG00000267314, C3, VAV1, ENSG00000290427, XAB2, PET100, ENSG00000268400, TRAPPC5, ZNF414, OR7D2,
ZNF562, RAVER1, ILF3, ILF3-DT, TMED1, C19orf38, LDLR, ENSG00000267174, FBXW9, IL27RA, AC022098.2, MISP3, LOC124904642, NDUFB7, BRD4, LOC124904643, AP1M1, AC020911.3, MRPL34, ANO8, GTPBP3, MIR3189, KXD1, HOMER3, ENSG00000269019,
SUGP1, MAU2, LPAR2, LINC00662, AC008507.2, PDCD5, CEBPA, CEBPA-DT, PEPD, KCTD15, GARRE1, FXYD5, HAMP, GAPDHS, ZNF566, ZNF566-AS1, AC092295.1, ZNF260, ENSG00000269460, ZNF546, AKT2, BLVRB, GSK3A, ENSG00000279539, PAFAH1B3,
LYPD3, ZNF222, ENSG00000267022, ENSG00000267144, TOMM40, ENSG00000267282, APOC2, TRAPPC6A, BLOC1S3, ERCC2, EML2, EML2-AS1, SYMPK, CCDC61, DHX34, ENSG00000288827, CARD8, CARD8-AS1, AC022154.1, IZUMO1, GYS1, RUVBL2, SNRNP70, RPS11, RRAS,
PTOV1, PNKP, VRK3, ENSG00000142539, AC011473.1, ETFB, FPR1, ZNF615, ZNF614, ZNF808, LOC137778871, ZNF888, ZNF331, ENSG00000224579, LENG9, DNAAF3-AS1, ENSG00000267110, SYT5, BRSK1, ZNF628, ENSG00000269859, ZNF579, ZNF524, FIZ1, ZNF581,
NLRP4, ZNF606-AS1, ZSCAN18, ZSCAN22, LOC105372480, RPS5, MIR4754, MZF1, ENSG00000290112, ID2, ENSG00000290023, ADAM17, ENSG00000271855, AC092687.2, AC099344.2, TRIB2, ENSG00000223734, TP53I3, HADHA, HADHB, KHK, LBH, LCLAT1, EHD3, MEMO1,
ATL2, ENSG00000271443, HNRNPLL, GALM, EML4, EML4-AS1, LRPPRC, ENSG00000288707, MSH6, ENSG00000289065, RNU6-634P, ENSG00000225226, ENSG00000233723, REL, REL-DT, LOC107985767, ENSG00000289855, MDH1, WDPCP, AFTPH, ENSG00000260101, LOC101927661, PPP3R1, AC016700.3, RAB11FIP5,
AC010913.1, RPSAP28, DCTN1, INO80B, INO80B-WBP1, MRPL53, EVA1A, GCFC2, AC005034.6, CTNNA2, RNF181, ENSG00000288858, USP39, ENSG00000232504, EIF2AK3, ZNF514, ZNF2, ENSG00000289685, SNRNP200, NCAPH, ANKRD39, LINC01849, ENSG00000281162, ENSG00000289167, IL1R1,
IL33R, LINC02946, NCK2, BUB1, LOC105373554, ZC3H6, SLC20A1, IL1A, AC104653.2, INSIG2, CFAP221, LOC124907880, RPS17P7, ERCC3, AC068282.1, LIMS2, LINC02572, ENSG00000286957, SMPD4BP, MZT2A, MGAT5, MIR128-1, AC023128.1, ENSG00000276706, LOC105373682,
RIF1, GPD2, BAZ2B-AS1, COBLL1, ENSG00000275414, TLK1, SLC25A12, ENSG00000232555, PDK1, RBM45, OSBPL6, PLEKHA3, ENSG00000234595, ENSG00000260742, ITGAV, ZSWIM2, CALCRL, SLC40A1, INPP1, NAB1, AC006460.2, CAVIN2, HECW2-AS1, NOP58, BMPR2,
LOC729532, CRYGC, RNA5SP118, AC122136.1, LINC01963, GPBAR1, CTDSP1, TTLL4, ENSG00000290093, STK16, GLB1L, TUBA4B, ENSG00000224826, MFF, MFF-DT, AGFG1, MIR5703, DAW1, AC017104.6, MIR1244-1, EFHD1, USP40, HJURP, COPS8, COPS8-DT,
LRRFIP1, GPR35, SOX12, NRSN2, RBCK1, FAM110A, CDC25B, CDS2, SHLD1, ENSG00000182621, AL050320.1, DTD1, LINC00652, LCDR, LINC00656, NXT1, APMAP, AL035661.2, HM13, NOL4L, NECAB3, AL121906.1, EIF2S2, GGT7, MMP24OS,
TGIF2-RAB5IF, RBL1, AL136172.1, MROH8, SNHG17, ENSG00000199691, ZHX3, MIR3646, TTPAL, TOMM34, DBNDD2, PLTP, PCIF1, TP53RK, ENSG00000271784, AL357558.3, ZNFX1, SNORD12C, ENSG00000274760, ENSG00000277830, LINC01273, RIPOR3, AURKA, CSTF1, PMEPA1,
NKILA, RAB22A, ENSG00000291067, AL357033.3, TCFL5, DIDO1, GID8, YTHDF1, ENSG00000268858, TCEA2, AJ009632.2, MIR155HG, SOD1, ENSG00000234509, SYNJ1, PAXBP1-AS1, PAXBP1, EPCIP-AS1, IFNAR2, IFNAR2-IL10RB, USF1P1, GART, SON, LOC124905013, LINC01426,
CBR3, DOP1B, HLCS-AS1, PIGP, VPS26C, AP001412.1, KCNJ6, ENSG00000205622, MX2, TFF1, CFAP410, AP001062.2, KRTAP10-4, ADARB1, C21orf58, PCNT, PRMT2, ENSG00000236325, ENSG00000232305, SLC25A18, SLC25A1, TRMT2A, RANBP1, AC007731.3, LINC01637,
ENSG00000285314, RNA5SP493, GUSBP11, ENSG00000290440, ENSG00000237601, ENSG00000289489, OSM, SF3A1, CCDC157, AC004832.5, PES1, OSBP2, DRG1, RFPL2, SLC5A4-AS1, TIMP3, MB, RBFOX2, TXN2, ENSG00000287236, TRIOBP, ANKRD54, MIR658, PLA2G6, DDX17,
CBX6, JTBP1, MIR1281, PARVB, CR559946.1, LOC124906209, THUMPD3-AS1, IL17RC, ENSG00000288550, RPL13AP27, MKRN2, AC090948.2, ZNF385D-AS2, RPL15, NR1D2, ENSG00000228791, TOP2B, MIR4442, ENSG00000213871, ENSG00000230807, STT3B, ENSG00000288926, CNOT10, ENSG00000223899, GOLGA4,
VILL, DLEC1, ACAA1, SLC25A38, AC104850.2, CTNNB1, ENSG00000252409, C3orf86P, EXOSC7, ZDHHC3, CCR9, FYCO1, ENSG00000288717, CCRL2, CCR5AS, LINC02009, LRRC2, NBEAL2, SCAP, BSN, BSN-DT, CDHR4, GNAI2, SEMA3B, HYAL3,
NAA80, AC096920.1, ACY1, TWF2, NEK4, DENND6A, DENND6A-DT, DNASE1L3, ABHD6, CEP15, PTPRG-AS1, PSMD6, TMF1, EIF4E3, PPP4R2, CLDND1, CLDND1-AS1, DCBLD2, AC091212.1, NIT2, TFG, ABI3BP, CEP97, AC020651.2, ENSG00000242759,
NECTIN3, ENSG00000242242, NECTIN2P1, ZBED2, PHLDB2, ENSG00000288667, HGD, POLQ, GOLGB1, ENSG00000288868, FAM162A, MIX23, SEMA5B, KALRN, ZNF148, ENSG00000289324, LOC124909425, MIR7976, GATA2, ENSG00000244300, PIK3R4, ENSG00000250129, CPNE4, UBA5, SRPRB,
AC080128.2, GK5, PLOD2, TM4SF1, TM4SF1-AS1, WWTR1, COMMD2, PFN2, AC117386.2, GPR171, PTX3, MLF1, MLF1-DT, IQCJ-SCHIP1, TERC, Telomerase-vert, LOC105374235, MFN1, USP13, DNAJC19, SOX2-OT, AC092953.2, CAMK2N2, VPS8, TMEM41A,
TMEM41A-DT, EIF4A2, AC112907.3, SNORD2, RFC4, LPP-AS2, MIR28, CCDC50, LINC02028, ENSG00000233058, SENP5, ENSG00000289446, NCBP2, NCBP2AS2, LOC105374308, AC128709.3, DRC9, LMLN, IDUA, SLC26A1, CTBP1, CTBP1-DT, SLC75A1, HTT, MRFAP1,
S100P, ENSG00000279859, MRFAP1L1, TBC1D14, GRPEL1, PSAPL1, ENSG00000289865, ZBED11, ENSG00000288606, MED28, MED28-DT, SEPSECS, ENSG00000281501, ARAP2-AS1, KLF3, ENSG00000231160, AC108471.3, ENSG00000289761, SLAIN2, ENSG00000272969, LINC02380, UGT2B4, RNU6-784P, MOB1B, MOB1B-AS1,
LINC02499, CXCL2, ENSG00000289241, NUP54, ENSG00000286074, CCNG2, ENSG00000289379, AC124016.2, LIN54, COPS4, ARHGAP24, NUDT9, ENSG00000249755, HERC3, BMPR1B, LAMTOR3, TBCK, AIMP1, PAPSS1, CYP2U1-AS1, GAR1, GAR1-DT, ALPK1, BBS12, ENSG00000224786,
AFG2A, NUDT6, SPRY1, AC093916.1, RNU6-531P, TBC1D9, ENSG00000273472, MIR7849, MIR548G, TMEM184C, ENSG00000251298, MIR4799, RNA5SP168, FHDC1, MND1, FNIP2, TMEM192, MSMO1, ENSG00000249623, AADAT, ENSG00000288728, SPCS3, SPCS3-AS1, ENSG00000289149, MIR3945HG,
LOC124901165, TENT4A, LINC01513, LINC02212, C5orf22, DROSHA, RNU6-1079P, TTC23L, TTC23L-AS1, PRLR, IL7R, EGFLAM-AS5, ENSG00000248668, AC008875.1, ZBTB35, ENSG00000280159, IL6ST, IL6ST-DT, PDE4D, ZSWIM6, IPO11, CENPK, SREK1, AC025442.1, AK6,
RAD17, TAF9, BTF3, ENSG00000272525, S100Z, SCAMP1-AS1, LOC124901013, ZCCHC9, CKMT2-AS1, ATG10, RPS23, ENSG00000205464, XRCC4, TMEM167A, MEF2C-AS2, AC008592.2, RNU6-524P, LNPEP, GIN1, PPIP5K2, FBXL17, ENSG00000286503, NREP, SRP19, LOC105379130,
TICAM2, ENSG00000249249, ENSG00000250678, SRFBP1, SNCAIP-AS3, ENSG00000248752, GRAMD2B, ENSG00000250602, LOC124901189, HINT1, RAPGEF6, RAD50, AFF4, AFF4-DT, SKP1, DDX46, SLC25A48, ENSG00000289267, AC008667.3, AC008667.4, TMCO6, HARS2, HARS1, DELE1, AC010251.1,
RNU6-588P, SLC26A2, CSF1R, RPS14, ZNF300, ANXA6, LOC100652758, G3BP1, LINC01932, LINC01847, ENSG00000248626, STK10, LOC105377727, RPL26L1, RPL26L1-AS1, ATP6V0E1, LINC01485, UIMC1, ENSG00000279821, DDX41, RMND5B, HNRNPAB, ENSG00000289390, CLK4, CBY3,
MGAT4B, TRIM7, ENSG00000250900, RACK1, RIPK1, PSMG4, RPS25P7, ENSG00000279368, RREB1, ENSG00000285219, GCNT2, AL022724.2, PHACTR1, LINC01108, RNU6-793P, DTNBP1, TPMT, KDM1B, KIAA0319, LOC105374981, SLC17A4, SLC17A1, H2BC7, H4C6, HMGN4,
ZNF391, H2BC17, H2AC17, ZSCAN9, ZSCAN23, AL645939.5, ENSG00000270604, RPP21, HLA-E, ABCF1, ENSG00000290047, PPP1R10, ATAT1, FLOT1, ENSG00000272273, DDR1, MICA, MICB, BAG6, LSM2, SNHG32, C2, C2-AS1, HLA-DPB1, HSD17B8,
HCG25, ENSG00000289975, SYNGAP1, MDFI, RRP36, CUL7, POLR1C, LRRC73, AARS2, RUNX2, DEFB133, MCM3, PAQR8, BEND6, RNU6-411P, ENSG00000230309, IRAK1BP1, HMGN3-AS1, TENT5A, ENSG00000271793, SNHG5, ZNF292, LOC124901355, PNRC1-DT, USP45,
ASCC3, ENSG00000260000, RNU6-1106P, PRDM1, OSTM1, SESN1, SLC60A2, SLC60A2-DT, TUBE1, FAM229B, FRK, DSE, MCM9, AL137009.1, SERINC1, ENSG00000279114, AL355581.1, CCN2, STX7, PDE7B-AS1, MAP3K5-AS1, ENSG00000220412, CCDC28A, CCDC28A-AS1, ENSG00000229036,
LOC124901426, TAB2, GINM1, RAET1M, ULBP3, RNU6-813P, ENSG00000226193, MTRF1L, SCAF8, ARID1B, TMEM242, ENSG00000271040, SYNJ2, SRP72P2, LPAL2, ENSG00000270419, AL121935.2, AL356123.1, LINC01558, AL135910.1, TBP, PSMG3, PSMG3-AS1, EIF3B, CHST12,
TTYH3, GNA12, AC092428.1, TNRC18, ENSG00000290091, TSPAN13, LINC02889, SP4, ENSG00000290069, TRA2A, ENSG00000234999, ENSG00000288962, SNX10-AS1, ENSG00000286478, LOC128966558, AC005154.4, KBTBD2, ENSG00000251802, DPY19L1, ENSG00000225992, RALA, AC004837.4, ENSG00000188185, URGCP, UBE2D4,
ZMIZ2, PPIA, NACAD, SEPTIN7P2, ENSG00000291208, TNS3, AC020743.2, EGFR, AC099681.2, SUMF2, CHCHD2, ZNF138, TPST1, KCTD7, ENSG00000284461, LOC100996437, ENSG00000232546, POM121, AC211476.2, EIF4H, RFC2, STYXL1, MDH2, RSBN1L, MAGI2-AS3,
GNAI1, GATAD1, PEX1, CALCR, SLC25A13, SEM1, ASNS, LMTK2, TMEM130, ZNF655, ENSG00000272647, ZSCAN25, PCOLCE, GNB2, SERPINE1, PRKRIP1, ORAI2, MIR5090, ENSG00000242154, PUS7, DNAJB9, THAP5, ENSG00000243243, CAV1, MIR6132,
ASB15, ASB15-AS1, LRRC4, ENSG00000289434, ENSG00000228700, GARIN1B, CALU, ATP6V1F, FLNC-AS1, AHCYL2, MKLN1, LOC101928782, BPGM, CREB3L2-AS1, UBN2, RNU1-58P, ABCB8, FASTK, FAM87A, CLN8, KBTBD11-OT1, AC087269.3, AF131216.5, FDFT1, AC107918.6,
ENSG00000253257, ASAH1, LOC124900256, ATP6V1B2, DMTN, AC105206.1, EPHX2, RNU6-1276P, EXTL3, LOC101929470, LEPROTL1, ENSG00000289334, NSD3, AC087623.2, RPL7AP80, GPAT4, ENSG00000253133, RPL17P30, RNF170, HOOK3, MIR4469, PRKDC, UBE2V2, RPS20, SNORD54,
ENSG00000253603, CLVS1, ASPH, MIR4470, GGH, AC084082.1, SGK3, TRAM1, LACTB2-AS1, LACTB2, XKR9, ENSG00000285579, STAU2-AS1, UBE2W, ENSG00000258677, ENSG00000286113, LY96, PKIA, MRPS28, RNU7-174P, OSGIN2, NBN, TRIQK, AC010834.1, PDP1,
MIR378D2HG, MIR378D2, NDUFAF6, MTERF3, PTDSS1, SDC2, AP003469.3, NACA4P, NCALD, RPL5P24, ATP6V1C1, AP003550.1, AC025370.2, OXR1, RNU7-84P, AC091010.1, AC084114.1, MTBP, MRPL13, FER1L6-AS1, ENSG00000250727, ENSG00000253111, LOC101927657, LOC105375750, ENSG00000253543,
ENSG00000278324, MIR1207, AC100822.1, CYRIB, LINC02055, ZC3H3, RN7SKP175, AC067930.8, GSDMD, ENSG00000255050, CYC1, RECQL4, LRRC14, C8orf82, VLDLR, VLDLR-AS1, MTCO1P11, FREM1, AL512643.2, PSIP1, CCDC171, ADAMTSL1, PLIN2, ACER2, AL591222.1,
ELAVL2, AL161628.1, TZMP1, NFX1, RN7SKP114, ENSG00000287287, ZCCHC7, LOC105376034, AL513165.1, DCAF10, SLC25A51, SHB, PABIR1, MAMDC2, AL135924.2, CYP1D1P, CEP78, ENSG00000289440, SLC28A3-AS1, ENSG00000237747, CENPP, PTPDC1, ENSG00000158169, PTCH1, ZNF510,
ERP44, INVS, ZNF189, MRPL50, ABCA1, AL359182.1, TXN, RNU6-1039P, RN7SL430P, KIAA1958, ENSG00000230185, INIP, POLE3, C9orf43, WHRN, PAPPA, TLR4, ENSG00000285082, FBXW2, B3GALT9, RAB14, NR6A1, GOLGA1, HSPA5, HSPA5-DT,
ENSG00000229582, AL162586.2, CDK9, MIR2861, FPGS, PIP5KL1, AL360268.1, DNM1, CRAT, GTF3C5, LOC105376306, GPSM1, DNLZ, SNHG7, GRIN1, TMEM203, NDOR1, RNF224, TUBB4B, EHMT1, SLC25A6, AKAP17A, ARSD, AC003685.1, RNU6-800P,
CLTRN, ENSG00000285602, CA5BP1, PHEX, ENSG00000214111, MAGEB2, DMD, BCOR, CXorf38, AC092268.2, NDUFB11, RBM10, SUV39H1, GPKOW, CLCN5, HEPH, ENSG00000228328, SNX12, MIR374A, MIR545, COX7B, PGK1, BTK, AL035427.1, ENSG00000223546,
BEX1, BEX4, TCEAL8, RNF128, ENSG00000225728, IL13RA1, STAG2, ELF4, OR5BH1P, FIRRE, FHL1, IRAK1, MIR718, EMD, FAM3A, SCNN1D, AURKAIP1, VWA1, CDK11B, FO704657.1, NADK, CFAP74, PRKCZ, PRDM16-DT, ZBTB48,
RNU1-8P, RNA5SP40, AL928921.1, UBE4B, PGD, MTOR, ENSG00000238199, MAD2L2, AGTRAP, LINC02766, PRDM2, ENSG00000237276, AL109627.1, CPLANE2, NECAP2, LINC01772, MFAP2, ARHGEF10L, PINK1, MIR6084, KIF17, HP1BP3, EIF4G3, RAP1GAP, AL031428.1,
ASAP3, SRSF10, IFNLR1, AL445471.2, SYF2, AL031432.4, RHCE, MACO1, STMN1, MIR3917, AL512408.1, FAM76A, AL020997.5, TAF12, AL360012.1, RNU11, ENSG00000289291, MATN1-AS1, SDC3, EEF1A1P46, LCK, RBBP4, TSLIG1, RN7SKP16, CSMD2
